GeneRIF Biological Term Annotations
Organism: Homo sapiens
Source: Harmonizome
Statements describing functions of genes distilled from biomedical publications

## swainsonine
An indolizidine alkaloid isolated from the plant Swainsona canescens with three hydroxy substituents at positions 1, 2 and 8. (Chemical Entities of Biological Interest Ontology, CHEBI_9367)
Genes: APOE, MAN2A1, MAN2B1, MAN2B2

## nephrotoxic
Genes: CD209, FCGR2B, LYZ

## irritability
Genes: AKR1C4, MMP9, SLC6A3, SLC6A4

## flt
Genes: CNDP1, FTL, S100A9, SLC29A1, TP53

## strawberry
Genes: SLC2A2, SLC5A1

## p122131
Genes: PTN, PTPRZ1

## buprenorphine
A morphinane alkaloid that is 7,8-dihydromorphine 6-O-methyl ether in which positions 6 and 14 are joined by a -CH2CH2- bridge, one of the hydrogens of the N-methyl group is substituted by cyclopropyl, and a hydrogen at position 7 is substituted by a 2-hydroxy-3,3-dimethylbutan-2-yl group. (Chemical Entities of Biological Interest Ontology, CHEBI_3216)
Genes: ABCB1, OPRK1, SLC6A3

## dhp
Genes: CACNA1C, DPYD, DPYS, NCOA1

## kindler
Genes: COL17A1, FBLIM1, FERMT1, FERMT2, TGFB1

## sulfonic
Genes: ELN, PTGS2

## mac2
Genes: CD248, LGALS3, LGALS3BP

## lentis
Genes: ADAMTS10, ADAMTS17, ADAMTSL4, ASPH, FBN1

## mrcka
Genes: CDC42BPA, PDK1

## enucleation
The process in which nucleated precursor cells lose their nucleus. (Gene Ontology, GO_0090601)
Genes: BAP1, BIRC5, MYH10, NR1I2, VEGFA

## augmin
Genes: HAUS6, HAUS8, PLK1

## phax
phosphorylated adaptor for RNA export.  (NCBI Entrez Gene Database, 51808)
Genes: PHAX, SNORD3A, XPO1

## avellino
Genes: CHST6, TGFB1, TGFBI

## palmar
Genes: CTNNB1, FECH, NRG1, POSTN

## mir105
Genes: CDK6, MIR105-1, MIR105-2, TLR2

## myokymia
Successive and rapid contractions of motor units associated with chronic nerve injury. The discharges arise from the peripheral aspects of regenerating nerves, and clinically impart a nearly continuous undulation of the body surface overlying the muscle. (Human Phenotype Ontology, HP_0002411)
Genes: ADCY5, KCNA1

## cardiomegaly
an increase in size of the cardiac tissue, not due to increased cell number (Experimental Factor Ontology, EFO_0002503)
Genes: ATXN7, SCN5A, SLCO4C1, YWHAG

## rich1
Genes: ARHGAP17, ARHGAP44

## mir190
Genes: MIR190A, MIR95

## artemisinin
Genes: BSG, MMP9, TP53

## raltegravir
Genes: ABCG2, UGT1A1

## porphobilinogen
A dicarboxylic acid that is pyrole bearing aminomethyl, carboxymethyl and 2-carboxyethyl substituents at positions 2, 3 and 4 respectively. (Chemical Entities of Biological Interest Ontology, CHEBI_17381)
Genes: ALAD, HMBS

## puf
Genes: APP, NME2, PUM1

## myhcs
Genes: ATP2A1, ATP2A2

## duffy
Genes: ACKR1, CCL2, KEL, NCR3, SLC14A1

## muty
Genes: APC, CHEK1, MSH2, MSH6, MUTYH, PCNA

